Tyrphostin 23
Homo sapiens, DSigDB

Evidence: ChEMBL activity

Targets (17):
- BAZ2B (bromodomain adjacent to zinc finger domain 2B): Potency 79432.8 nM
- CYP2C9 (cytochrome P450 family 2 subfamily C member 9): Potency 7943.3 nM; AC50 7943.28 nM
- HPGD (15-hydroxyprostaglandin dehydrogenase): Potency 35481.3 nM; Potency 31622.8 nM
- CYP1A2 (cytochrome P450 family 1 subfamily A member 2): AC50 5011.87 nM
- FEN1 (flap structure-specific endonuclease 1): Potency 18887.6 nM
- NFKB1 (nuclear factor kappa B subunit 1): Potency 11220.2 nM
- CYP3A4 (cytochrome P450 family 3 subfamily A member 4): AC50 31622.8 nM; Potency 31622.8 nM
- L3MBTL1 (L3MBTL histone methyl-lysine binding protein 1): Potency 22387.2 nM
- KDM4E (lysine demethylase 4E): Potency 1995.3 nM; Potency 7943.3 nM
- MAPT (microtubule associated protein tau): Potency 14125.4 nM
- HSD17B10 (hydroxysteroid 17-beta dehydrogenase 10): Potency 25118.9 nM
- ALPL (alkaline phosphatase, biomineralization associated): IC50 9970.0 nM
- KDM4C (lysine demethylase 4C): AC50 10810.0 nM
- EHMT2 (euchromatic histone lysine methyltransferase 2): Potency 8912.5 nM; Potency 35481.3 nM; Potency 8436.8 nM
- ALOX15B (arachidonate 15-lipoxygenase type B): Potency 12589.3 nM
- JAK2 (Janus kinase 2): Activity 0.24 um
- ALDH1A1 (aldehyde dehydrogenase 1 family member A1): Potency 22387.2 nM; Potency 10000.0 nM; Potency 11220.2 nM
